regulation of response to drug (GO:2001023)
Mus musculus, miEAA, GO Annotations indirect mature

microRNAs (17):
- mmu-miR-128-3p
- mmu-miR-130a-3p
- mmu-miR-130b-3p
- mmu-miR-148a-3p
- mmu-miR-148b-3p
- mmu-miR-152-3p
- mmu-miR-19a-3p
- mmu-miR-19b-3p
- mmu-miR-301a-3p
- mmu-miR-301b-3p
- mmu-miR-466f-3p
- mmu-miR-466q
- mmu-miR-467f
- mmu-miR-669c-3p
- mmu-miR-672-3p
- mmu-miR-743a-3p
- mmu-miR-743b-3p
